Organism: Homo sapiens
Source: miEAA, GO Annotations indirect mature (part 1 of 2)

microRNAs (1842):
hsa-miR-5000-3p, hsa-miR-6777-3p, hsa-miR-4740-5p, hsa-miR-411-5p, hsa-miR-1277-5p, hsa-miR-323a-3p, hsa-miR-4763-3p, hsa-miR-6072, hsa-miR-570-5p, hsa-miR-3662, hsa-miR-363-5p, hsa-miR-380-3p, hsa-miR-4670-5p, hsa-miR-512-3p, hsa-miR-942-5p, hsa-miR-6752-5p, hsa-miR-548l, hsa-miR-216a-3p, hsa-miR-496, hsa-miR-4699-3p, hsa-miR-7846-3p, hsa-miR-21-5p, hsa-miR-5689, hsa-miR-513a-5p, hsa-miR-6783-5p,
hsa-miR-8085, hsa-miR-663a, hsa-miR-8082, hsa-miR-143-5p, hsa-miR-1538, hsa-miR-5700, hsa-miR-378e, hsa-miR-382-5p, hsa-miR-3927-3p, hsa-miR-4649-3p, hsa-miR-376a-2-5p, hsa-miR-548ar-5p, hsa-miR-3122, hsa-miR-155-5p, hsa-miR-4256, hsa-miR-3918, hsa-miR-5681a, hsa-miR-1268a, hsa-miR-8077, hsa-miR-330-5p, hsa-miR-1276, hsa-miR-324-5p, hsa-miR-5010-5p, hsa-miR-6807-5p, hsa-miR-6076,
hsa-miR-766-5p, hsa-miR-658, hsa-miR-4462, hsa-miR-7160-5p, hsa-miR-3912-5p, hsa-miR-660-3p, hsa-miR-3974, hsa-miR-4764-3p, hsa-miR-296-3p, hsa-miR-145-5p, hsa-miR-4529-5p, hsa-miR-6791-5p, hsa-miR-384, hsa-miR-6834-5p, hsa-miR-1301-5p, hsa-miR-4265, hsa-miR-4634, hsa-miR-1273h-5p, hsa-miR-1286, hsa-miR-548v, hsa-miR-181a-5p, hsa-miR-4652-3p, hsa-miR-3691-5p, hsa-miR-6831-5p, hsa-miR-3658,
hsa-miR-216a-5p, hsa-miR-127-5p, hsa-miR-3167, hsa-miR-377-5p, hsa-miR-4695-3p, hsa-miR-541-3p, hsa-miR-7-1-3p, hsa-miR-365a-3p, hsa-miR-6790-3p, hsa-miR-140-5p, hsa-miR-2277-3p, hsa-miR-5196-3p, hsa-miR-939-5p, hsa-miR-190a-5p, hsa-miR-548ay-3p, hsa-miR-8068, hsa-miR-302c-3p, hsa-miR-3173-3p, hsa-miR-1-3p, hsa-miR-4692, hsa-miR-5189-5p, hsa-miR-3689b-3p, hsa-miR-6868-5p, hsa-miR-6857-3p, hsa-miR-619-5p,
hsa-miR-7158-3p, hsa-miR-26b-5p, hsa-miR-6759-5p, hsa-miR-4653-5p, hsa-miR-892b, hsa-miR-4638-5p, hsa-miR-448, hsa-miR-3667-5p, hsa-miR-4640-5p, hsa-miR-675-5p, hsa-miR-3675-3p, hsa-miR-20b-5p, hsa-miR-378a-5p, hsa-miR-616-5p, hsa-miR-544b, hsa-miR-6726-5p, hsa-miR-30c-1-3p, hsa-miR-1229-3p, hsa-miR-8079, hsa-miR-3175, hsa-miR-6826-3p, hsa-miR-4802-3p, hsa-miR-1260a, hsa-miR-762, hsa-miR-18a-3p,
hsa-miR-4498, hsa-miR-7151-5p, hsa-miR-148b-3p, hsa-miR-2682-5p, hsa-miR-1184, hsa-miR-6890-3p, hsa-miR-660-5p, hsa-miR-6804-5p, hsa-miR-26a-2-3p, hsa-miR-4718, hsa-miR-4293, hsa-miR-3681-5p, hsa-miR-455-3p, hsa-miR-4757-3p, hsa-miR-4504, hsa-miR-6835-5p, hsa-miR-4759, hsa-miR-4755-3p, hsa-miR-23a-5p, hsa-miR-193b-3p, hsa-miR-6805-3p, hsa-miR-7162-3p, hsa-miR-374a-3p, hsa-miR-4451, hsa-miR-466,
hsa-miR-1322, hsa-miR-1272, hsa-miR-31-3p, hsa-miR-580-3p, hsa-miR-23a-3p, hsa-miR-4690-3p, hsa-miR-548j-5p, hsa-miR-6747-3p, hsa-miR-4531, hsa-miR-7977, hsa-miR-181b-5p, hsa-miR-4766-5p, hsa-miR-5089-5p, hsa-miR-1208, hsa-miR-759, hsa-miR-5571-3p, hsa-miR-4258, hsa-miR-3614-5p, hsa-miR-3691-3p, hsa-miR-449b-5p, hsa-miR-3944-5p, hsa-miR-3189-5p, hsa-miR-6747-5p, hsa-miR-302f, hsa-miR-508-5p,
hsa-miR-1293, hsa-miR-3152-5p, hsa-miR-6859-5p, hsa-miR-4298, hsa-miR-638, hsa-miR-6880-5p, hsa-miR-548f-5p, hsa-miR-942-3p, hsa-miR-4483, hsa-miR-132-3p, hsa-miR-4691-5p, hsa-miR-6891-3p, hsa-miR-606, hsa-miR-888-3p, hsa-miR-5197-3p, hsa-miR-150-5p, hsa-miR-4436a, hsa-miR-7111-5p, hsa-miR-585-5p, hsa-miR-125a-5p, hsa-miR-135b-3p, hsa-miR-6745, hsa-miR-4436b-3p, hsa-miR-4466, hsa-miR-4712-5p,
hsa-miR-371a-5p, hsa-miR-938, hsa-miR-4758-3p, hsa-miR-576-3p, hsa-miR-6759-3p, hsa-miR-340-3p, hsa-miR-3156-3p, hsa-miR-562, hsa-miR-203a-3p, hsa-miR-141-3p, hsa-miR-548ac, hsa-miR-4439, hsa-miR-7106-3p, hsa-miR-6828-5p, hsa-miR-548am-5p, hsa-miR-3126-3p, hsa-miR-3664-5p, hsa-miR-302b-5p, hsa-miR-8057, hsa-miR-7107-5p, hsa-miR-6739-5p, hsa-miR-4455, hsa-miR-8485, hsa-miR-520a-3p, hsa-miR-101-3p,
hsa-miR-3200-5p, hsa-miR-6780b-5p, hsa-miR-141-5p, hsa-miR-154-3p, hsa-miR-548ay-5p, hsa-miR-301b-3p, hsa-miR-6820-5p, hsa-miR-345-3p, hsa-miR-6722-5p, hsa-miR-3663-5p, hsa-miR-4659a-3p, hsa-miR-4305, hsa-miR-1251-3p, hsa-miR-4443, hsa-miR-6165, hsa-miR-1909-3p, hsa-miR-4716-5p, hsa-miR-5010-3p, hsa-miR-519e-5p, hsa-miR-2467-5p, hsa-miR-548am-3p, hsa-miR-365b-5p, hsa-miR-212-5p, hsa-miR-367-3p, hsa-miR-4279,
hsa-miR-187-3p, hsa-miR-135b-5p, hsa-miR-28-5p, hsa-miR-656-3p, hsa-miR-342-3p, hsa-miR-4696, hsa-miR-4520-3p, hsa-miR-4641, hsa-miR-518a-5p, hsa-miR-3162-5p, hsa-miR-5692c, hsa-miR-6752-3p, hsa-miR-764, hsa-miR-6785-5p, hsa-miR-641, hsa-miR-302d-3p, hsa-miR-6794-3p, hsa-miR-515-5p, hsa-miR-559, hsa-miR-550b-2-5p, hsa-miR-149-5p, hsa-miR-557, hsa-miR-361-5p, hsa-miR-6080, hsa-miR-8071,
hsa-miR-6883-3p, hsa-let-7d-5p, hsa-miR-6765-5p, hsa-miR-188-3p, hsa-miR-639, hsa-miR-3133, hsa-miR-381-3p, hsa-miR-3128, hsa-miR-520e-3p, hsa-miR-383-3p, hsa-miR-6858-3p, hsa-miR-4645-3p, hsa-miR-499a-3p, hsa-miR-4517, hsa-miR-548ai, hsa-miR-4434, hsa-miR-520c-3p, hsa-miR-1252-5p, hsa-miR-3162-3p, hsa-miR-765, hsa-miR-519d-3p, hsa-miR-584-5p, hsa-miR-1268b, hsa-miR-3616-3p, hsa-miR-6876-5p,
hsa-miR-219a-2-3p, hsa-miR-3919, hsa-miR-3714, hsa-miR-5588-5p, hsa-miR-4277, hsa-miR-3605-5p, hsa-miR-653-5p, hsa-miR-4755-5p, hsa-miR-561-3p, hsa-miR-548c-3p, hsa-miR-489-3p, hsa-miR-769-3p, hsa-miR-4700-3p, hsa-miR-522-5p, hsa-miR-6792-3p, hsa-miR-6734-3p, hsa-miR-4267, hsa-miR-4524b-5p, hsa-miR-378c, hsa-miR-454-3p, hsa-miR-3611, hsa-miR-8063, hsa-miR-548u, hsa-miR-6795-3p, hsa-miR-1256,
hsa-miR-95-5p, hsa-miR-520a-5p, hsa-miR-548h-5p, hsa-miR-3934-5p, hsa-miR-3065-5p, hsa-miR-887-5p, hsa-miR-7110-3p, hsa-miR-1470, hsa-miR-876-5p, hsa-miR-5088-5p, hsa-miR-500a-3p, hsa-miR-3685, hsa-miR-484, hsa-miR-3617-5p, hsa-miR-4778-3p, hsa-miR-6499-3p, hsa-miR-30a-3p, hsa-miR-3191-5p, hsa-miR-4468, hsa-miR-6828-3p, hsa-miR-5047, hsa-miR-92b-3p, hsa-miR-134-5p, hsa-miR-4694-3p, hsa-miR-6782-5p,
hsa-miR-300, hsa-miR-4469, hsa-miR-1343-3p, hsa-miR-130b-3p, hsa-miR-34c-5p, hsa-miR-550a-3-5p, hsa-miR-6781-3p, hsa-miR-6086, hsa-miR-216b-5p, hsa-miR-3179, hsa-miR-6765-3p, hsa-miR-4652-5p, hsa-miR-6796-5p, hsa-miR-6743-5p, hsa-miR-1193, hsa-miR-4777-5p, hsa-miR-4325, hsa-miR-194-5p, hsa-miR-296-5p, hsa-miR-4750-3p, hsa-miR-3136-5p, hsa-miR-655-3p, hsa-miR-20a-3p, hsa-miR-625-5p, hsa-miR-367-5p,
hsa-miR-664a-3p, hsa-miR-518b, hsa-miR-6829-3p, hsa-miR-548au-3p, hsa-miR-153-3p, hsa-miR-548j-3p, hsa-miR-6776-5p, hsa-miR-1288-3p, hsa-miR-920, hsa-miR-6503-3p, hsa-miR-6789-5p, hsa-miR-4999-5p, hsa-miR-6818-3p, hsa-miR-7515, hsa-miR-34a-5p, hsa-miR-4322, hsa-miR-4533, hsa-miR-4725-3p, hsa-miR-4762-5p, hsa-miR-7152-5p, hsa-miR-6505-3p, hsa-miR-654-5p, hsa-miR-3622a-3p, hsa-miR-6845-3p, hsa-miR-450b-5p,
hsa-miR-363-3p, hsa-miR-6834-3p, hsa-miR-140-3p, hsa-miR-192-3p, hsa-miR-449c-5p, hsa-miR-1913, hsa-miR-3187-3p, hsa-miR-4763-5p, hsa-miR-4703-3p, hsa-miR-548ak, hsa-miR-5192, hsa-let-7a-5p, hsa-miR-3144-3p, hsa-miR-329-5p, hsa-miR-3924, hsa-miR-134-3p, hsa-miR-944, hsa-miR-4753-5p, hsa-miR-6797-3p, hsa-miR-3680-3p, hsa-miR-328-5p, hsa-miR-6504-5p, hsa-miR-5694, hsa-miR-617, hsa-miR-5093,
hsa-miR-6833-3p, hsa-miR-378b, hsa-miR-379-5p, hsa-miR-590-3p, hsa-miR-4731-3p, hsa-miR-6728-5p, hsa-miR-4632-5p, hsa-miR-6795-5p, hsa-miR-4722-3p, hsa-miR-4494, hsa-miR-6127, hsa-miR-642b-3p, hsa-miR-4679, hsa-miR-4435, hsa-miR-7843-5p, hsa-miR-6849-5p, hsa-miR-488-3p, hsa-miR-6855-3p, hsa-miR-4423-5p, hsa-miR-885-3p, hsa-miR-194-3p, hsa-miR-125b-5p, hsa-miR-6771-5p, hsa-miR-6895-5p, hsa-miR-6721-5p,
hsa-miR-1237-3p, hsa-miR-6829-5p, hsa-miR-2053, hsa-miR-3196, hsa-miR-199b-5p, hsa-miR-10b-5p, hsa-miR-218-5p, hsa-miR-760, hsa-miR-6836-5p, hsa-miR-550a-5p, hsa-miR-520d-3p, hsa-miR-4643, hsa-miR-6769b-3p, hsa-miR-200c-3p, hsa-miR-4796-3p, hsa-miR-7114-5p, hsa-miR-30e-5p, hsa-miR-744-5p, hsa-miR-224-5p, hsa-miR-4446-3p, hsa-miR-6856-5p, hsa-miR-550a-3p, hsa-miR-1304-3p, hsa-miR-593-3p, hsa-miR-6730-3p,
hsa-miR-551b-5p, hsa-miR-3155b, hsa-miR-320a-3p, hsa-miR-552-5p, hsa-miR-151a-5p, hsa-miR-320e, hsa-miR-4319, hsa-miR-6730-5p, hsa-miR-3675-5p, hsa-miR-632, hsa-miR-3064-5p, hsa-miR-423-3p, hsa-miR-4733-3p, hsa-miR-548ad-5p, hsa-miR-5582-5p, hsa-miR-518e-3p, hsa-miR-3135b, hsa-miR-3921, hsa-miR-4476, hsa-miR-3187-5p, hsa-miR-4675, hsa-miR-7159-5p, hsa-miR-6798-5p, hsa-miR-5583-3p, hsa-miR-522-3p,
hsa-miR-15b-5p, hsa-miR-599, hsa-miR-7154-5p, hsa-miR-3529-3p, hsa-miR-6727-3p, hsa-miR-940, hsa-miR-7706, hsa-miR-34b-3p, hsa-miR-6780b-3p, hsa-miR-3149, hsa-miR-6088, hsa-miR-541-5p, hsa-miR-4683, hsa-miR-545-3p, hsa-miR-1275, hsa-miR-548aj-5p, hsa-miR-3065-3p, hsa-miR-4465, hsa-miR-4485-5p, hsa-miR-3169, hsa-miR-34b-5p, hsa-miR-6754-3p, hsa-miR-6864-3p, hsa-miR-3713, hsa-miR-6741-3p,
hsa-miR-6870-5p, hsa-miR-6715b-5p, hsa-miR-3184-3p, hsa-miR-6839-3p, hsa-miR-6502-5p, hsa-miR-7106-5p, hsa-miR-6778-5p, hsa-miR-488-5p, hsa-let-7b-3p, hsa-miR-518f-5p, hsa-miR-3177-3p, hsa-miR-6867-5p, hsa-miR-5692b, hsa-miR-374b-3p, hsa-miR-629-3p, hsa-miR-33a-3p, hsa-miR-6742-3p, hsa-miR-3159, hsa-miR-4254, hsa-miR-1182, hsa-miR-6852-5p, hsa-miR-548x-5p, hsa-miR-4676-3p, hsa-miR-4747-3p, hsa-miR-4708-3p,
hsa-miR-605-5p, hsa-miR-1185-1-3p, hsa-miR-548x-3p, hsa-miR-4272, hsa-miR-519c-3p, hsa-miR-4429, hsa-miR-1306-5p, hsa-miR-519b-3p, hsa-miR-6720-3p, hsa-miR-4638-3p, hsa-miR-4711-5p, hsa-miR-6771-3p, hsa-miR-6824-5p, hsa-miR-505-3p, hsa-miR-1205, hsa-miR-4745-3p, hsa-miR-1324, hsa-miR-3667-3p, hsa-miR-125b-2-3p, hsa-miR-3922-5p, hsa-miR-6799-5p, hsa-miR-6755-3p, hsa-miR-6085, hsa-miR-4709-5p, hsa-miR-7847-3p,
hsa-miR-548c-5p, hsa-miR-4706, hsa-miR-4756-3p, hsa-miR-4774-5p, hsa-miR-1307-3p, hsa-miR-202-5p, hsa-miR-454-5p, hsa-miR-4724-5p, hsa-miR-6854-5p, hsa-miR-4295, hsa-miR-4261, hsa-miR-421, hsa-miR-6884-5p, hsa-miR-6809-3p, hsa-miR-1323, hsa-miR-4685-5p, hsa-miR-4290, hsa-miR-548m, hsa-miR-3180, hsa-miR-548ae-3p, hsa-miR-3134, hsa-miR-148a-5p, hsa-miR-4525, hsa-miR-138-2-3p, hsa-miR-150-3p,
hsa-miR-5195-3p, hsa-miR-892c-3p, hsa-miR-6732-5p, hsa-miR-1911-3p, hsa-miR-7849-3p, hsa-miR-4715-3p, hsa-miR-3129-5p, hsa-miR-6081, hsa-miR-3652, hsa-miR-770-5p, hsa-miR-6133, hsa-miR-3160-3p, hsa-miR-4433b-5p, hsa-miR-130a-5p, hsa-miR-4673, hsa-miR-383-5p, hsa-miR-6892-3p, hsa-miR-378d, hsa-miR-6881-5p, hsa-miR-4253, hsa-miR-4433a-5p, hsa-miR-518e-5p, hsa-miR-6848-3p, hsa-miR-450a-1-3p, hsa-miR-377-3p,
hsa-miR-3674, hsa-miR-7850-5p, hsa-miR-6736-5p, hsa-miR-545-5p, hsa-miR-216b-3p, hsa-miR-4492, hsa-miR-6895-3p, hsa-miR-5009-3p, hsa-miR-4510, hsa-miR-338-5p, hsa-miR-6502-3p, hsa-miR-4691-3p, hsa-miR-5682, hsa-miR-7114-3p, hsa-miR-3142, hsa-miR-181a-2-3p, hsa-miR-6893-3p, hsa-miR-3976, hsa-miR-548aw, hsa-miR-373-5p, hsa-miR-6077, hsa-miR-3911, hsa-miR-1266-3p, hsa-miR-6813-5p, hsa-miR-5699-3p,
hsa-miR-4472, hsa-miR-6089, hsa-miR-16-1-3p, hsa-miR-2392, hsa-miR-184, hsa-miR-6805-5p, hsa-miR-5187-5p, hsa-miR-513b-5p, hsa-miR-668-3p, hsa-miR-4287, hsa-miR-6865-5p, hsa-miR-4727-3p, hsa-miR-648, hsa-miR-301a-3p, hsa-miR-423-5p, hsa-miR-6893-5p, hsa-miR-6811-3p, hsa-miR-4726-5p, hsa-miR-378a-3p, hsa-miR-4749-5p, hsa-miR-769-5p, hsa-miR-302a-5p, hsa-miR-3140-5p, hsa-miR-7851-3p, hsa-miR-2116-3p,
hsa-miR-509-3-5p, hsa-miR-7154-3p, hsa-miR-25-5p, hsa-miR-4676-5p, hsa-miR-524-5p, hsa-miR-548n, hsa-miR-1207-5p, hsa-miR-3158-5p, hsa-miR-6090, hsa-miR-22-3p, hsa-miR-369-3p, hsa-miR-211-3p, hsa-miR-491-5p, hsa-miR-6748-5p, hsa-miR-922, hsa-miR-16-5p, hsa-miR-193a-3p, hsa-miR-505-5p, hsa-miR-3138, hsa-miR-320b, hsa-miR-6847-5p, hsa-miR-548av-5p, hsa-miR-130b-5p, hsa-miR-4300, hsa-miR-8064,
hsa-miR-323a-5p, hsa-miR-206, hsa-miR-4735-5p, hsa-miR-5699-5p, hsa-miR-1537-5p, hsa-miR-4426, hsa-miR-30d-3p, hsa-miR-532-3p, hsa-miR-6734-5p, hsa-miR-4329, hsa-miR-324-3p, hsa-miR-4458, hsa-miR-542-3p, hsa-miR-1271-5p, hsa-miR-200a-3p, hsa-miR-4519, hsa-miR-548bb-3p, hsa-miR-1269b, hsa-miR-6764-3p, hsa-miR-584-3p, hsa-miR-3660, hsa-miR-205-3p, hsa-miR-5581-3p, hsa-miR-6753-5p, hsa-miR-6818-5p,
hsa-miR-1972, hsa-miR-6883-5p, hsa-miR-4513, hsa-miR-664b-3p, hsa-miR-7-5p, hsa-miR-1297, hsa-miR-8076, hsa-miR-6870-3p, hsa-miR-3163, hsa-miR-518c-5p, hsa-miR-500a-5p, hsa-miR-6862-5p, hsa-miR-6842-5p, hsa-miR-4310, hsa-miR-1292-3p, hsa-miR-4687-3p, hsa-miR-3672, hsa-miR-1226-5p, hsa-miR-6888-3p, hsa-miR-3934-3p, hsa-miR-5701, hsa-miR-548ba, hsa-miR-199a-3p, hsa-miR-3202, hsa-miR-4729,
hsa-miR-6875-3p, hsa-miR-100-5p, hsa-miR-375-3p, hsa-miR-5696, hsa-miR-30e-3p, hsa-miR-4524b-3p, hsa-miR-3678-5p, hsa-miR-4779, hsa-miR-3655, hsa-miR-570-3p, hsa-miR-579-3p, hsa-miR-4275, hsa-miR-432-3p, hsa-miR-510-3p, hsa-miR-6853-5p, hsa-miR-3120-3p, hsa-miR-197-3p, hsa-miR-8070, hsa-miR-5008-5p, hsa-miR-3916, hsa-miR-6846-3p, hsa-miR-548ab, hsa-miR-4448, hsa-miR-1183, hsa-miR-320c,
hsa-miR-608, hsa-miR-4663, hsa-miR-4735-3p, hsa-miR-183-5p, hsa-miR-200b-5p, hsa-miR-222-3p, hsa-miR-6791-3p, hsa-miR-2467-3p, hsa-miR-3160-5p, hsa-miR-9500, hsa-miR-8084, hsa-miR-5680, hsa-miR-548a-5p, hsa-miR-6842-3p, hsa-miR-4285, hsa-miR-6888-5p, hsa-miR-6848-5p, hsa-miR-298, hsa-miR-3118, hsa-miR-4268, hsa-miR-7848-3p, hsa-miR-548g-5p, hsa-miR-3157-5p, hsa-miR-6511b-5p, hsa-miR-6856-3p,
hsa-miR-145-3p, hsa-miR-1283, hsa-miR-589-3p, hsa-miR-504-3p, hsa-miR-802, hsa-miR-548e-5p, hsa-miR-424-5p, hsa-miR-665, hsa-miR-4433a-3p, hsa-miR-30d-5p, hsa-miR-548b-5p, hsa-miR-27a-5p, hsa-miR-6814-5p, hsa-miR-4460, hsa-miR-6837-5p, hsa-miR-4646-5p, hsa-miR-5003-3p, hsa-miR-487a-5p, hsa-miR-6840-3p, hsa-miR-23b-5p, hsa-miR-372-3p, hsa-miR-30c-5p, hsa-miR-943, hsa-miR-3925-3p, hsa-miR-582-3p,
hsa-miR-4654, hsa-miR-6783-3p, hsa-miR-6850-3p, hsa-miR-127-3p, hsa-miR-340-5p, hsa-miR-3689a-3p, hsa-miR-5693, hsa-miR-3115, hsa-miR-371b-5p, hsa-miR-1301-3p, hsa-miR-548f-3p, hsa-miR-181b-3p, hsa-miR-32-5p, hsa-miR-214-3p, hsa-miR-371b-3p, hsa-miR-3126-5p, hsa-miR-4257, hsa-miR-4288, hsa-miR-3689d, hsa-miR-3936, hsa-miR-1248, hsa-miR-3135a, hsa-miR-509-3p, hsa-miR-4689, hsa-miR-4701-5p,
hsa-miR-128-3p, hsa-miR-527, hsa-miR-3679-5p, hsa-miR-3622b-3p, hsa-miR-500b-3p, hsa-miR-514a-5p, hsa-miR-5585-5p, hsa-miR-4741, hsa-miR-6806-5p, hsa-miR-1296-3p, hsa-miR-1178-5p, hsa-miR-8052, hsa-miR-6772-3p, hsa-miR-185-5p, hsa-miR-4999-3p, hsa-miR-625-3p, hsa-miR-567, hsa-miR-1910-3p, hsa-miR-548z, hsa-miR-5690, hsa-miR-4686, hsa-miR-93-5p, hsa-miR-370-3p, hsa-miR-4678, hsa-miR-1279,
hsa-miR-6844, hsa-miR-6776-3p, hsa-miR-744-3p, hsa-miR-96-5p, hsa-miR-1304-5p, hsa-miR-588, hsa-miR-6512-5p, hsa-miR-181d-5p, hsa-miR-548ah-3p, hsa-miR-3654, hsa-miR-4441, hsa-miR-129-1-3p, hsa-miR-758-5p, hsa-miR-630, hsa-miR-4724-3p, hsa-miR-5581-5p, hsa-miR-4797-5p, hsa-miR-1252-3p, hsa-miR-4723-5p, hsa-miR-142-5p, hsa-miR-4687-5p, hsa-miR-6837-3p, hsa-miR-6884-3p, hsa-miR-4660, hsa-miR-4292,
hsa-miR-203a-5p, hsa-miR-92a-1-5p, hsa-miR-6817-5p, hsa-miR-493-5p, hsa-miR-1255b-5p, hsa-miR-573, hsa-miR-1269a, hsa-miR-331-3p, hsa-miR-520f-3p, hsa-miR-3150b-3p, hsa-miR-5007-3p, hsa-miR-4793-3p, hsa-miR-122-5p, hsa-miR-1200, hsa-miR-329-3p, hsa-miR-548o-3p, hsa-miR-6843-3p, hsa-miR-511-3p, hsa-miR-1468-3p, hsa-miR-6801-5p, hsa-miR-519a-5p, hsa-miR-503-3p, hsa-miR-619-3p, hsa-miR-4645-5p, hsa-miR-586

microRNA set: peptidyl-serine phosphorylation (GO:0018105)
